microRNA set: intracellular glucose homeostasis (GO:0001678)
Species: Mus musculus
Database: miEAA, GO Annotations indirect mature

microRNAs (97):
mmu-miR-541-5p, mmu-miR-204-5p, mmu-miR-873a-5p, mmu-miR-351-5p, mmu-miR-340-5p, mmu-miR-485-5p, mmu-miR-195a-5p, mmu-miR-466n-5p, mmu-miR-693-3p, mmu-miR-101a-3p, mmu-miR-1195, mmu-miR-344e-3p, mmu-miR-1968-5p, mmu-miR-466o-3p, mmu-miR-5101, mmu-miR-155-5p, mmu-miR-669m-5p, mmu-miR-669f-3p, mmu-miR-17-3p, mmu-miR-210-3p, mmu-miR-22-3p, mmu-miR-301b-3p, mmu-miR-1969, mmu-miR-5107-5p, mmu-miR-29b-3p,
mmu-miR-703, mmu-miR-362-5p, mmu-miR-466l-3p, mmu-miR-466l-5p, mmu-miR-34a-5p, mmu-miR-146b-5p, mmu-miR-107-3p, mmu-miR-217-5p, mmu-miR-344d-3p, mmu-miR-329-3p, mmu-miR-103-3p, mmu-miR-465b-3p, mmu-miR-181a-5p, mmu-miR-3089-5p, mmu-miR-670-5p, mmu-miR-20b-5p, mmu-miR-694, mmu-miR-3090-3p, mmu-miR-466i-3p, mmu-miR-297a-5p, mmu-miR-1955-5p, mmu-miR-466j, mmu-miR-466q, mmu-miR-706, mmu-miR-199a-5p,
mmu-miR-26a-5p, mmu-miR-125b-5p, mmu-miR-362-3p, mmu-miR-381-3p, mmu-miR-181b-5p, mmu-miR-465c-3p, mmu-miR-465a-3p, mmu-miR-384-3p, mmu-miR-466h-5p, mmu-miR-466i-5p, mmu-miR-5110, mmu-miR-138-5p, mmu-miR-3076-5p, mmu-miR-425-5p, mmu-miR-494-3p, mmu-miR-200a-3p, mmu-miR-324-3p, mmu-miR-31-5p, mmu-miR-125a-5p, mmu-miR-466d-5p, mmu-miR-879-5p, mmu-miR-101b-3p, mmu-miR-1962, mmu-miR-466m-5p, mmu-miR-7b-5p,
mmu-miR-466m-3p, mmu-miR-3095-5p, mmu-miR-126a-3p, mmu-miR-539-3p, mmu-miR-144-3p, mmu-miR-24-3p, mmu-miR-9-5p, mmu-miR-19b-3p, mmu-miR-124-3p, mmu-miR-208a-5p, mmu-miR-758-3p, mmu-miR-466k, mmu-miR-451a, mmu-miR-106a-5p, mmu-miR-129-5p, mmu-miR-1b-5p, mmu-miR-15a-5p, mmu-miR-410-3p, mmu-miR-3102-5p, mmu-miR-665-3p, mmu-miR-466f-3p, mmu-miR-17-5p
